Organism: Homo sapiens
Source: Harmonizome dataset PFOCR Pathway Figure Associations 2023
Set type: pathway

Genes (9):
ATR BCL6 BPI CD40 CDKN1A CHEK1 IRF4 PRDM1 TP53

Gene set: PMC2748726__F1
Therapeutic targeting of the BCL6 oncogene for diffuse large B-cell lymphomas (Pathway Figure Optical Character Recognition, )
Study: PMC2748726
Link: https://pfocr.wikipathways.org/figures/PMC2748726__F1.html
